Organism: Caenorhabditis elegans
Source: Gene Ontology annotations
Aspect: molecular function
Evidence codes: IBA biological aspect of ancestor; IEA electronic annotation; ISS sequence or structural similarity

Genes annotated directly (1):
- mtrr-1: enables, IEA; ISS; IBA

GO term: [methionine synthase] reductase (NADPH) activity
Catalysis of the reaction: [methionine synthase]-cob(II)alamin + NADPH + H+ + S-adenosyl methionine = [methionine synthase]-methylcob(I)alamin + S-adenosylhomocysteine + NADP+.
Identifier: GO:0030586
Synonyms: [methionine synthase]-cobalamin methyltransferase (cob(II)alamin reducing) activity
Parent terms: is a oxidoreductase activity, acting on metal ions, NAD or NADP as acceptor
